Organism: Homo sapiens
Source: Probes & Drugs

Targets (6):
- ADRA2A (adrenoceptor alpha 2A): biochemical pActivity 4.85
- ADRA2B (adrenoceptor alpha 2B): biochemical pActivity 4.85
- ADRA2C (adrenoceptor alpha 2C): biochemical pActivity 4.85
- MAOA (monoamine oxidase A): biochemical pActivity 8.72
- MAOB (monoamine oxidase B): biochemical pActivity 8.72
- NISCH (nischarin): biochemical pActivity 8.35; cellular pActivity 6.57

Compound: TRACIZOLINE
